Organism: Homo sapiens
Source: Enrichr library DisGeNET
Set type: genes associated with a disease
Resource: https://www.disgenet.org

Genes (11):
- ADORA2A (adenosine A2a receptor)
- CYP1A2 (cytochrome P450 family 1 subfamily A member 2)
- CYP2B6 (cytochrome P450 family 2 subfamily B member 6)
- CYP2D6 (cytochrome P450 family 2 subfamily D member 6 (gene/pseudogene))
- CYP4F3 (cytochrome P450 family 4 subfamily F member 3)
- DRD2 (dopamine receptor D2)
- DRD3 (dopamine receptor D3)
- HTR2A (5-hydroxytryptamine receptor 2A)
- RGS9 (regulator of G protein signaling 9)
- SOD2 (superoxide dismutase 2)
- TPI1 (triosephosphate isomerase 1)

Gene list: Abnormal involuntary movement
